Organism: Mus musculus
Source: Enrichr library MGI Mammalian Phenotype Level 4 2024
Set type: genes associated with a phenotype
Resource: http://www.informatics.jax.org/

Genes (42):
Actn4, Acvrl1, Adcy9, Atp11a, Brd2, Capza2, Coro1c, Creld2, Cyp11a1, Dbn1, Ehbp1l1, Exoc3l2, Foxp3, Fut8, Gnmt, H13, Hspg2, Jak1, Jarid2, Kifbp, Map2k4, Med1, Hgf, Met, Mtf1, Mybphl,
Myh10, Npc1, Nxn, Prrc2b, Pthlh, Rb1, Rpgrip1l, Rundc1, Setd5, Sh3pxd2a, Slc20a1, Spta1, Ssr2, Tcf7l2, Trim37, Zmynd11

Gene set: Dilated Liver Sinusoidal Space MP:0000602
